Factor: Tbx3 (T-box 3)
Species: Mus musculus
Database: ChIP-Atlas target genes
Method: ChIP-seq peaks within 1 kb of the transcription start site, averaged over public experiments; at most 1,000 genes are listed

Genes ranked by mean peak score (998):
Sspn, Rps29, Lrig1, Lztfl1, Prmt6, Pgk1, Rab6a, Mettl23, Arl2, Cdkn2a, Asmt, Vmn2r4, Tfrc, Myo9b, Haus8, Zfp268, Rnf113a2, Tcte3, Dynlt2a2, Dynlt2a3, Zc3h8, Tedc1, Hacl1, Btd, Ppil4,
Fbrs, Hinfp, Ermard, H4c11, Rbm18, Mrrf, Clk4, BC049762, Rev1, Ermardl1, Kdm1a, Trim37, Lnpep, Lsm14b, Frat1, Dusp23, Ermardl2, Spag9, Retreg1, Tbx3, Knl1, Arf4, Sdha, Ccdc127, Eif5a,
Ptk2, Zfp988, Nlgn2, Acadl, Taf9, Rad17, Ak6, Tprkb, Parp2, Thoc1, 3110040N11Rik, Vps26c, Ccdc107, Sppl2b, Lsm7, Parp6, H4c14, Zfp687, Brms1, Harbi1, Atg13, Macrod2, Abhd18, Cfb, Primpol,
Pip4p1, Casp3, Susd6, Arhgap29, 2300009A05Rik, Dffb, Wdr53, Fbxo45, Hps5, Gtf2h1, Zfp292, Golga7, Riok1, Cage1, Smarca5, Ypel5, Slc3a2, H3c6, Unkl, Rnft1, Chd1l, H4c6, Ndufv1, Atp6v0d1, Pcm1,
Tmed4, Cyp2d26, Arhgap12, Clcn3, Tex14, Ttc14, Specc1l, Mllt1, Erdr1x, Ccne2, H2bc27, Zfat, H4c2, Gm527, Atxn2l, Nek9, Serbp1, Ndel1, Sfi1, Gid4, H4c4, Gm3500, Eif2b5, Srsf1, Usp53,
Snx5, Mgme1, Arln, Slc38a10, Tmcc3, Ppp1r10, Mrps18b, Tpp2, Zfp97, Rc3h1, Krtap2-22, Lima1, Bloc1s2, Rsbn1, Tmed5, Ccdc18, Jtb, H4c12, Smc5, Clcn4, Ggnbp2, Chmp7, Tmem106b, Tubg1, Retreg3,
Ctcfl, Cep70, Pde7a, Arl8b, Cd302, Ankrd10, Agfg2, Ptp4a2, Mrs2, Zfp28, Potefam3b, Potefam3e, Rad51c, Ccnl1, Mybl1, Eif4b, Zfp982, Kctd9, Cdca2, Cltc, Abcg2, Tmem170, Aatf, St6galnac1, Rnf145,
Ppp2r5a, Mib1, Gm10406, Rpl3, P2rx4, Wars2, Pomt2, Gstz1, Alg14, Crebzf, Mmachc, Ccdc163, Tmem256, Gm19428, Map3k3, Hat1, Potefam3a, Eid1, Cdkl2, Thap1, Tfg, Sdf4, B3galt6, Zfp959, Cep83,
Fancl, Ulk2, Matcap2, Kat6b, Zfp990, Gnpnat1, Gm51425, Tbl2, Npm2, Mga, Med1, Kbtbd7, H3c7, H2bc9, Fbxo22, Lrrc42, Ift25, Atl3, Hibadh, Rabif, Limk2, Coq5, Pold3, Prpf3, Gar1,
Trim44, Tlk2, Dlat, Cetn3, Naaa, Mterf1a, Snap47, Jmjd4, Ciart, Map9, Gcfc2, H4c8, Tnfrsf19, Ten1, Ctnnd1, Acox1, Zfp830, Vdac3, Rmdn1, Rab10, Cth, Cct6b, Yif1b, Zfp622, Nek1,
Fbxo9, Cilk1, Btbd7, Septin2, Hdlbp, Wee1, Tmem135, Erc1, Stk38, Sp4, Ppme1, Gm3752, C2cd3, Tdrkh, Tbccd1, Immt, Dnajb11, Ipp, Zfp981, Rrs1, Saraf, Kiz, Actn4, Ppp1r16a, Cep43,
Xrcc1, Ptpn4, Smim14, Safb2, Safb, Inpp5f, Zdhhc21, Arfgef2, Aff4, Shprh, Ntsr2, B3galnt2, Spryd3, Mtnr1a, Rmnd5a, Med6, Kbtbd3, Aasdhppt, Ap3m1, Adk, Pdia5, Limk1, Ablim1, Slc27a2, Ccser2,
Spata31e2, Golga1, Gm3005, Odad4, Cdv3, Arpc2, Fxr2, Acbd5, Glce, Rtf2, H3c11, Dux, Lyrm4, Gm38396, Fars2, Anapc10, Abce1, Zfp597, Tmem60, Tmem229a, Phtf2, Pgrmc2, Lonp2, H4f16, Ddx59,
Polr3k, H2ac19, H2ac18, Gpr137c, Bicdl1, Jph1, Rexo2, Pgm2l1, Ivns1abp, Sgpp1, Map2k4, Fam161a, Fam107b, Ecpas, Atp6v1h, Rapgef6, H2bc1, H2ac1, Frmd6, Tanc2, Akap9, Zswim7, Ttc19, Slc35b3, Rnf141,
Spg7, H4c3, Gm10509, Rnf14, Oard1, Nfya, Rbm48, Pex1, Msl2, Mphosph8, Gpaa1, Smu1, Sash1, Oxr1, Elp1, Eapp, Abitram, Minpp1, Gpr19, Usp28, Metap1d, Il15ra, Otud1, Vps8, Mtch2,
Nup93, Rpl15, Nkiras1, Mob3a, Izumo4, Cfap20, Senp5, Pkp4, H4c1, Msra, Bbs2, Uchl5, Ro60, Imp3, Slc39a9, Polr3f, Erh, Dzank1, Mpv17l, Ubap2l, Rfxap, Pknox1, Ltap1, Prmt7, Mapda,
Washc2, Psap, Ran, Nrn1l, Nagk, Mbd1, Atp7b, Alg11, Zfp41, Tra2a, Rabep2, Naa15, Pcid2, Mrpl17, Cul4a, Cpd, 1600014C10Rik, Ubfd1, Rnf7, Gm3264, Ears2, Ube2q2, Tmem41b, Srr, Smg6,
Krtap1-5, Dtwd2, Ywhae, Slc47a1, Zfp446, Fam98a, Dhx40, Zdhhc1, Sike1, Cenpv, Vamp3, Rad51ap1, Phlpp1, Nfyc, Gtf2f2, Fgd4, Ferry3, Btbd9, Tpd52, Ncapg2, Get1, Tmcc1, Sae1, Asf1b, Sugp2,
Setd7, Nup50, Armc6, Npm1, Ddx52, Rnf149, Dtnbp1, Clasp1, Ubxn6, Spop, Hagh, Fam53a, Fahd1, Mgat1, Nap1l1, H3c15, H3c14, Cyb5b, Chgb, Gne, Tfe3, Rbm39, Nt5c3b, Klhl10, Dus4l,
Cog5, Upp1, Stk32c, Oat, Mrpl34, Anxa5, 1810062G17Rik, Pum2, Tmem116, Setd1a, Mknk2, Erp29, Zc3h6, Serf2, S100a13, S100a1, Rab33b, Mpp7, Phf7, Bap1, Tmem109, Stx7, Pla2g12a, Pgm1, Mydgf,
Grin3a, Fignl1, Cdc6, Birc6, Smc6, Slc35f2, Mapk6, Gpr176, Gen1, Gdpd1, Snx14, Rwdd1, H2bc21, H2ac20, Gja3, Usp8, Rassf1, Mtmr2, Mterf1b, 2510009E07Rik, Slc25a36, Pcbp1, Mfsd8, Krtap9-3, Faf1,
Crtc1, Zfp943, Zfp942, Lysmd3, H3c4, H2bc7, H2ac7, Gmfb, Agl, U2surp, Manba, Fkbp1a, Dock9, Brpf1, Zcrb1, Yme1l1, Timm21, Rcor3, Pphln1, Mastl, Fbxo15, Ubtd2, Nop14, Grk4, Eif2ak3,
Eif2s1, Atp6v1d, Rheb, Rars2, Orc3, Ugp2, Tpmt, P4ha1, Acot5, Plekha8, Park7, H3c3, Fbrsl1, Commd6, Abcf3, Hspbp1, Golga5, Txndc16, Ppp4r3a, Nat10, Idh1, H2ac21, Cdkn1b, Zfp715, Tyw1,
Stmn1, Sbds, Rab3gap2, Gm3696, Ssh2, Nufip2, Zfp9, Tmem175, Pck1, Mknk1, Kbtbd6, Gak, 6430548M08Rik, Ptpa, Psmb2, Nrg4, Heatr1, Gpatch8, Crat, Snx11, Slc25a3, Parp16, Nudcd3, Mthfs, Lrrc51,
Opa3, Hdhd3, Gtf2h3, Eif2b1, Eed, Dennd5a, Thumpd3, Sesn1, Schip1, Coq10a, Zxdc, Tent2, Fdps, Arih1, Tspyl1, Slc22a4, Mycbp2, Dap, Tcea1, Supt4a, Sec11a, Ppig, Med11, H60b, Dvl2,
Zc2hc1a, Wdr89, Ncapg, Bard1, Tbce, Slc35a5, Cops3, Atg3, Rad23a, Nudt19, Hexa, Fbln7, Anks3, Dnaaf8, Ttc3, Tnrc6b, Tmem53, Pigp, H3c2, H2bc13, H2ac13, Armh1, Wdpcp, Trappc11, Sc5d,
Rwdd4a, Morc3, Mdh1, Ganab, Duxbl1, Dnajb1, Ccdc28a, Usp42, Sinhcaf, Top3a, Snx10, Smcr8, Hnf4a, Gas2, Cast, Aasdh, Ppp2ca, Paip2b, H2bc24, H2bc23, H2ac24, H2ac23, Cxxc1, Atxn3, Zfp566,
Synrg, Slc25a48, Rora, Gxylt1, Rnaset2b, Polg, Plcg1, Nmt2, Fam124a, Eaf2, Clstn2, Unc50, Pvr, Mtch1, Cutc, Cox15, Coa5, Cdc5l, Rbx1, Ppp1r3b, Inpp5k, H2ac4, Apc, Zpbp2, Tcte2,
Epg5, Afdn, Serac1, Inpp4b, Gtf2h5, Syne1, Syce2, Pradc1, Hook1, Cct7, Zdhhc3, Pkm, Exosc7, Arnt, Abcc2, Eif2b3, Ccdc38, Amdhd1, Zfp385b, Rprd2, Nabp1, Ptpn2, Polr2b, Plekhb2, Nsfl1c,
Noa1, Hsf2, Gpr75, Coro7, Rap1a, Msmo1, Hint3, Cat, Anapc11, Alyref, Sepsecs, Prkcsh, Iba57, Odad3, Zfp87, Zc3h15, Tmem80, Rab43, Ergic3, Deaf1, 6430550D23Rik, Txnl4a, Tmem216, Naa12, Ube2j1,
Rad50, Plekhg1, Csde1, Cdadc1, Agbl5, Zfp207, Ylpm1, Pparg, Lrr1, Cmtr2, Zdhhc20, Ssu72, Pelo, 4921524J17Rik, Zfp664, Zbtb38, Zbtb16, Usp16, Timm23, Pja2, Parg, Ehmt1, Dpysl2, Ccdc92, Zzef1,
Hoxc13, Gca, Cyp1b1, Cyb5d2, Cc2d1b, Zmym6, Urgcp, Pm20d2, Map4, Cdc14b, Saysd1, Rnf130, Pde12, Ntmt1, Ebpl, Coq10b, Rubcn, Rfc4, Cc2d1a, Brme1, Tsr1, Sars1, Pms2, Or13d1, Nceh1,
H2bc6, Aimp2, Max, Lmbr1, Ints3, Gm5165, Edc3, Slc37a1, Shmt1, Mcc, Gm33933, Drg1, Cpeb3, Wdr45b, Tomm20, Ppp1cb, Ino80, Gadd45a, Adnp, Slc9d1, Neu3, Inpp4a, Dcun1d2, Uqcc6, Vps13a,
Spg11, Plpbp, Zfp944, Zfp758, Plpp7, Asb4, Acbd3, Tgfbr3, Taok1, Pls1, Eci2, Tial1, Rps6ka5, Nup58, Lmna, Kif1c, Kdm4c, Inca1, Esco1, Apmap, Sin3b, Rgcc, Mrpl54, Gnpda1, Birc2,
Ubp1, Tasp1, Rplp1, Phf8, Med31, Mbd4, Ift122, Exoc3, Cdip1, 4930563E22Rik, Zfp568, Rrm2b, Psen1, Map3k2, Map2k7, Gpd2, Cep78, Zmym4, Slc1a4, Mtmr6, Fnbp4, Dtd1, Ddx10, Atic, Wrn,
Wdr4, Purg, Pim1, Osbp, Gm4925, Krtap4-21, Krtap4-20, Arl1, Smarcc1, Nrdc, Ddx27, Akap1, Srp14, Nsg2, Nrf1, Kbtbd12, Gatd3a, Cntrl, Ahi1, Tcf19, Slc24a4, Gatd1, Entpd4b, Entpd4, Copg1,
Cchcr1, Aacs, Zfp119a, Morc2a, Jmjd1c, Dnaaf2, Ca5b, Ythdf3, Shroom3, Pag1, Ndufa6, Edem3, Tmem117, Sav1, Prpf39, Mrpl45, Glrx3, Map3k5, Ccnh, Asb2, Zfp963, Tmem250, Tbc1d5, Ptges3, Per3,
Kif3a, Hes6, Gpr150, Exoc6, Cpsf6, Cmtm1, Ankrd6, Strn3, Sdcbp, Pcnp, Entpd6, Dlc1, D2hgdh, Stx6, Nus1, Ikbip, Cdkn2aip, Apaf1, Zfp3, Tmem126b, Ralgapa2, Pou2f1, Plcl1, Phyh, Nol11,
Dpysl3, Decr2, Agpat5, Acot4, Vcl, Scoc, Rpl27, Ptdss1, Mterf3, G2e3, Ccno, Ankrd42, 9130401M01Rik, Snupn, Slc49a4, Npat, Mrpl48, Mcur1, Clybl, Atm, Zbtb44, Yipf5, Usp34, Tnip2, Setdb2,
Raet1e, Raet1a, Polg2, Mylk3, Mtln, Gm45935, Fhl1, Ehbp1, Dhrs7, Cyrib, Cab39l, Zmym5, Zdhhc13, Ppp6r2, Nudt2, Mfap3l, Kif24, Fzd2, Cog2, Sf3a2, Plekhj1, Pgam1, Naa50
